Organism: Homo sapiens
Source: Probes & Drugs

Targets (18):
- NPSR1 (neuropeptide S receptor 1): biochemical pActivity 5.5
- TSHR (thyroid stimulating hormone receptor): biochemical pActivity 5.0
- HTT (huntingtin): biochemical pActivity 5.8
- HSD17B10 (hydroxysteroid 17-beta dehydrogenase 10): biochemical pActivity 4.4
- NFKBIA (NFKB inhibitor alpha): cellular pActivity 5.62
- RORC (RAR related orphan receptor C): biochemical pActivity 5.75
- ALDH1A1 (aldehyde dehydrogenase 1 family member A1): biochemical pActivity 4.4
- LMNA (lamin A/C): biochemical pActivity 6.1
- PF3D7_1443900: biochemical pActivity 6.05
- OPRK1 (opioid receptor kappa 1): biochemical pActivity 5.89
- CHRM1 (cholinergic receptor muscarinic 1): biochemical pActivity 6.0
- HSF1 (heat shock transcription factor 1): cellular pActivity 5.56
- FBXO3 (F-box protein 3): biochemical pActivity 4.65
- KDM4E (lysine demethylase 4E): biochemical pActivity 4.4
- MAPT (microtubule associated protein tau): biochemical pActivity 4.9
- RELA (RELA proto-oncogene, NF-kB subunit): cellular pActivity 6.0
- SLC40A1 (solute carrier family 40 member 1): cellular pActivity 5.54
- L3MBTL1 (L3MBTL histone methyl-lysine binding protein 1): biochemical pActivity 4.95

Compound: ML063
